Cell type: Spermatocytes
Species: Mus musculus
Database: PanglaoDB
Organ: Reproductive
Germ layer: Mesoderm

Other markers (20):
- Acr (acrosin prepropeptide)
- Pgk2 (phosphoglycerate kinase 2)
- Txndc8 (thioredoxin domain containing 8)
- Inhbb (inhibin beta-B)
- Gkap1 (G kinase anchoring protein 1)
- Notch3 (notch 3)
- Tex101 (testis expressed gene 101)
- Jakmip1 (janus kinase and microtubule interacting protein 1)
- Sycp3 (synaptonemal complex protein 3)
- Prm2 (protamine 2)
- Spata33 (spermatogenesis associated 33)
- Osr2 (odd-skipped related 2)
- Smcp (sperm mitochondria-associated cysteine-rich protein)
- Igf2 (insulin-like growth factor 2)
- Capn1 (calpain 1)
- Sycp1 (synaptonemal complex protein 1)
- Sycp2 (synaptonemal complex protein 2)
- Prm1 (protamine 1)
- Tnp1 (transition protein 1)
- Cd46 (CD46 antigen, complement regulatory protein)
